Set: Lifetime number of sexual partners 2149
Species: Homo sapiens
Database: Enrichr library UK Biobank GWAS v1
Set type: genes mapped to variants associated with a trait
Resource: https://www.ukbiobank.ac.uk/tag/gwas/

Genes (60):
ABCG8, ACVR2A, ARHGAP27, ASCC3, BCL11A, BLK, BTBD3, C17orf58, CADM2, CALB2, CCDC170, CNNM2, CYP7B1, FOXP2, FSCN3, FURIN, GABRA2, GBE1, GRIP1, H2BC5, HLA-B, IL12RB1, JADE1, KLHL29, KPNA2,
LINC01550, LRP8, LRRC37A2, MAD1L1, MAPT, MDFIC, MEF2C, NAALADL2, NCAM1, NFIA, NRG3, OR12D3, OR2H1, PCDH15, PCDH7, POU3F3, PPA2, PTBP2, PTPRN2, RIT2, SCAND3, SLC6A13, SND1, TCF4, TENM2,
TET2, TFEC, UBE2E3, VRK2, ZFHX3, ZIC1, ZNF165, ZNF184, ZNF322, ZNF423
